proteasome binding
Arabidopsis thaliana, Gene Ontology annotations

Binding to a proteasome, a large multisubunit protein complex that catalyzes protein degradation.

Identifier: GO:0070628
Parent terms: is a protein-containing complex binding
Aspect: molecular function
Evidence codes: IBA biological aspect of ancestor; IDA direct assay; IEA electronic annotation

Genes annotated directly (7):
- RAD23C (Rad23 UV excision repair protein family): enables, IDA PMID:20086187; IBA; IEA
- RAD23A (Rad23 UV excision repair protein family): enables, IDA PMID:20086187; IBA; IEA
- PA200 (proteasome activating protein 200): enables, IEA
- AT1G48530 (proteasome inhibitor-like protein): enables, IEA
- RAD23B (Rad23 UV excision repair protein family): enables, IDA PMID:20086187; IBA; IEA
- AT3G53970 (proteasome inhibitor-like protein): enables, IEA
- RAD23D (Rad23 UV excision repair protein family): enables, IDA PMID:20086187; IBA; IEA

Genes annotated directly: enables, IBA (12):
- EVE1 (ubiquitin family protein)
- AT4G05230 (Ubiquitin-like superfamily protein)
- AT4G05240 (Ubiquitin-like superfamily protein)
- AT4G05310 (Ubiquitin-like superfamily protein)
- AT4G03370 (Ubiquitin family protein)
- UBP7 (ubiquitin carboxyl-terminal hydrolase)
- AT4G05260 (Ubiquitin-like superfamily protein)
- AT7SL-1 (7SL RNA1)
- AT4G05250 (Ubiquitin-like superfamily protein)
- UBP6 (ubiquitin-specific protease 6)
- AT4G03360 (Ubiquitin family protein)
- AT2G32350 (Ubiquitin-like superfamily protein)
